# positive regulation of type II interferon production (GO:0032729)

Organism: Homo sapiens
Source: miEAA, GO Annotations indirect mature

microRNAs (837):
hsa-miR-548d-3p hsa-miR-302e hsa-miR-6741-3p hsa-miR-4775 hsa-miR-4731-5p hsa-miR-627-5p hsa-miR-550b-3p hsa-miR-3619-5p hsa-miR-493-3p hsa-miR-6720-5p hsa-miR-6130 hsa-miR-1301-3p hsa-miR-5685 hsa-miR-6829-5p hsa-miR-34a-3p hsa-miR-4723-5p hsa-miR-29a-3p hsa-miR-6855-3p hsa-miR-8060 hsa-miR-6778-5p hsa-miR-3160-5p hsa-miR-4534 hsa-miR-6887-5p hsa-miR-6077 hsa-miR-4524a-3p
hsa-miR-3662 hsa-miR-188-3p hsa-miR-6869-5p hsa-miR-654-5p hsa-miR-126-3p hsa-miR-146b-5p hsa-miR-504-3p hsa-miR-18a-5p hsa-miR-1285-3p hsa-miR-34b-5p hsa-miR-490-5p hsa-miR-503-3p hsa-miR-4725-3p hsa-miR-4465 hsa-miR-937-5p hsa-miR-302b-3p hsa-miR-7851-3p hsa-miR-6820-5p hsa-miR-424-5p hsa-miR-223-5p hsa-miR-6755-5p hsa-miR-6793-3p hsa-miR-6779-5p hsa-miR-4659a-3p hsa-miR-103a-3p
hsa-miR-24-2-5p hsa-miR-4712-3p hsa-miR-6790-3p hsa-miR-520b-3p hsa-miR-4695-3p hsa-miR-302d-3p hsa-miR-214-5p hsa-miR-4650-5p hsa-miR-4653-5p hsa-miR-642b-3p hsa-miR-708-5p hsa-miR-516b-5p hsa-miR-4291 hsa-miR-6127 hsa-miR-101-5p hsa-miR-2110 hsa-miR-19b-3p hsa-miR-676-5p hsa-miR-4319 hsa-miR-6821-5p hsa-miR-873-5p hsa-miR-6129 hsa-miR-4497 hsa-miR-4663 hsa-miR-6511b-3p
hsa-miR-3913-5p hsa-miR-135a-5p hsa-miR-3167 hsa-miR-1827 hsa-miR-8055 hsa-miR-5583-3p hsa-miR-548f-3p hsa-miR-548s hsa-miR-1224-3p hsa-miR-197-3p hsa-miR-4745-5p hsa-miR-124-3p hsa-miR-5197-3p hsa-miR-93-5p hsa-miR-4690-5p hsa-miR-603 hsa-miR-4777-3p hsa-miR-1266-3p hsa-miR-4645-3p hsa-miR-4778-3p hsa-miR-30b-3p hsa-miR-4666a-5p hsa-miR-7855-5p hsa-miR-548z hsa-miR-29b-3p
hsa-miR-9500 hsa-miR-548e-3p hsa-miR-193b-5p hsa-miR-764 hsa-miR-22-3p hsa-miR-3180-3p hsa-miR-548ac hsa-miR-3664-3p hsa-miR-301b-3p hsa-miR-1260b hsa-miR-8087 hsa-miR-5581-5p hsa-miR-380-3p hsa-miR-6818-5p hsa-miR-4267 hsa-miR-485-5p hsa-miR-4746-3p hsa-miR-4434 hsa-miR-1252-3p hsa-miR-23a-5p hsa-miR-4753-5p hsa-miR-3199 hsa-miR-6787-5p hsa-miR-139-5p hsa-miR-4471
hsa-miR-6878-3p hsa-miR-6734-3p hsa-miR-3941 hsa-miR-532-3p hsa-miR-20a-5p hsa-miR-548aa hsa-miR-6867-5p hsa-miR-512-3p hsa-miR-192-5p hsa-miR-6762-3p hsa-miR-663a hsa-miR-5692a hsa-miR-520e-3p hsa-miR-2682-5p hsa-miR-5584-5p hsa-miR-6797-5p hsa-miR-3689c hsa-miR-6514-3p hsa-miR-6794-5p hsa-miR-1277-5p hsa-miR-4770 hsa-miR-6781-5p hsa-miR-3135a hsa-miR-6515-3p hsa-miR-3658
hsa-miR-3189-3p hsa-miR-4441 hsa-miR-6833-3p hsa-miR-16-1-3p hsa-miR-877-3p hsa-miR-8059 hsa-miR-6721-5p hsa-miR-6504-3p hsa-miR-204-5p hsa-miR-7111-5p hsa-miR-7160-5p hsa-miR-1233-5p hsa-miR-412-3p hsa-miR-3180 hsa-miR-152-3p hsa-miR-4302 hsa-miR-218-5p hsa-miR-612 hsa-miR-520a-3p hsa-miR-7110-5p hsa-miR-1276 hsa-miR-4457 hsa-miR-1292-5p hsa-miR-103b hsa-miR-4446-5p
hsa-miR-4797-5p hsa-let-7f-1-3p hsa-miR-1249-5p hsa-miR-98-3p hsa-miR-6825-5p hsa-miR-4679 hsa-miR-625-5p hsa-miR-892a hsa-miR-1255a hsa-miR-4513 hsa-miR-615-3p hsa-miR-142-3p hsa-miR-4698 hsa-miR-3975 hsa-miR-513b-3p hsa-miR-3192-5p hsa-miR-6886-5p hsa-miR-4704-3p hsa-miR-6840-3p hsa-miR-410-3p hsa-miR-520d-3p hsa-miR-6765-5p hsa-miR-548h-3p hsa-miR-216a-5p hsa-miR-5008-3p
hsa-miR-150-5p hsa-miR-3120-3p hsa-miR-219b-5p hsa-miR-214-3p hsa-miR-7977 hsa-miR-4476 hsa-miR-601 hsa-miR-31-3p hsa-miR-3122 hsa-miR-526b-5p hsa-miR-6882-3p hsa-miR-128-3p hsa-miR-4668-5p hsa-miR-6728-5p hsa-miR-6854-5p hsa-miR-769-5p hsa-miR-369-3p hsa-miR-6835-5p hsa-miR-4755-5p hsa-miR-374a-5p hsa-miR-5682 hsa-miR-3689a-3p hsa-miR-6769b-5p hsa-miR-181d-3p hsa-miR-1287-5p
hsa-miR-92b-5p hsa-miR-4789-5p hsa-miR-5195-5p hsa-miR-3617-3p hsa-miR-876-5p hsa-miR-2682-3p hsa-miR-595 hsa-miR-6737-3p hsa-miR-32-5p hsa-miR-6786-3p hsa-miR-4422 hsa-miR-6857-3p hsa-miR-6846-3p hsa-miR-6796-3p hsa-miR-6868-3p hsa-miR-6791-3p hsa-miR-758-3p hsa-miR-4443 hsa-miR-6781-3p hsa-miR-6506-5p hsa-miR-3921 hsa-miR-642a-3p hsa-miR-6813-5p hsa-miR-3934-5p hsa-miR-624-3p
hsa-miR-3155a hsa-miR-5700 hsa-miR-6883-5p hsa-miR-891b hsa-miR-6810-5p hsa-miR-887-5p hsa-miR-3614-5p hsa-miR-15a-5p hsa-miR-6749-3p hsa-miR-125a-5p hsa-miR-744-3p hsa-miR-484 hsa-miR-4735-3p hsa-miR-561-3p hsa-miR-520g-3p hsa-miR-4303 hsa-miR-6857-5p hsa-miR-4651 hsa-miR-4325 hsa-miR-6760-5p hsa-miR-363-5p hsa-miR-4691-3p hsa-miR-378a-5p hsa-miR-6780b-5p hsa-miR-4672
hsa-miR-6828-5p hsa-miR-373-3p hsa-miR-4716-3p hsa-miR-6780a-5p hsa-miR-181b-2-3p hsa-miR-5003-3p hsa-miR-496 hsa-miR-1237-5p hsa-miR-8075 hsa-miR-450a-1-3p hsa-miR-4495 hsa-miR-640 hsa-miR-6785-5p hsa-miR-6731-5p hsa-miR-4734 hsa-miR-4539 hsa-miR-6811-3p hsa-miR-3155b hsa-miR-142-5p hsa-miR-8081 hsa-miR-6756-5p hsa-miR-4789-3p hsa-miR-6766-5p hsa-miR-7847-3p hsa-miR-3130-5p
hsa-miR-1255b-5p hsa-miR-4742-3p hsa-miR-5693 hsa-miR-519d-3p hsa-miR-4435 hsa-miR-302f hsa-miR-129-2-3p hsa-miR-372-3p hsa-miR-525-5p hsa-miR-3672 hsa-miR-766-5p hsa-miR-509-3p hsa-miR-4728-5p hsa-miR-2276-3p hsa-miR-519e-5p hsa-miR-4279 hsa-miR-6088 hsa-miR-6894-5p hsa-miR-5571-5p hsa-miR-4763-5p hsa-miR-5703 hsa-miR-604 hsa-miR-3065-5p hsa-miR-3135b hsa-miR-5692b
hsa-miR-4448 hsa-miR-6795-5p hsa-miR-7703 hsa-miR-548g-3p hsa-miR-2116-3p hsa-miR-548ag hsa-miR-5011-5p hsa-miR-3148 hsa-let-7d-5p hsa-miR-4755-3p hsa-miR-6839-5p hsa-miR-6510-5p hsa-miR-511-5p hsa-miR-6832-3p hsa-let-7i-5p hsa-miR-548ar-3p hsa-miR-6754-3p hsa-miR-3652 hsa-miR-4517 hsa-miR-6829-3p hsa-miR-139-3p hsa-miR-26a-5p hsa-miR-383-3p hsa-miR-618 hsa-miR-520c-3p
hsa-miR-367-5p hsa-miR-6799-5p hsa-miR-4423-5p hsa-miR-6875-5p hsa-miR-1228-3p hsa-miR-6877-3p hsa-miR-205-3p hsa-miR-1227-5p hsa-miR-365b-3p hsa-miR-598-3p hsa-miR-182-5p hsa-miR-1229-3p hsa-miR-6870-5p hsa-miR-3179 hsa-miR-7515 hsa-miR-585-5p hsa-miR-6511a-5p hsa-miR-23a-3p hsa-miR-328-5p hsa-miR-92a-2-5p hsa-miR-7155-3p hsa-miR-586 hsa-miR-4661-3p hsa-miR-143-3p hsa-miR-515-5p
hsa-miR-151a-3p hsa-miR-6837-3p hsa-miR-92a-3p hsa-miR-492 hsa-miR-1273h-5p hsa-miR-190a-3p hsa-miR-1307-3p hsa-miR-4680-5p hsa-miR-942-5p hsa-miR-498-5p hsa-miR-2681-5p hsa-miR-520a-5p hsa-miR-4297 hsa-miR-1234-3p hsa-miR-3937 hsa-miR-3175 hsa-miR-6889-5p hsa-miR-3202 hsa-miR-3121-5p hsa-miR-4740-3p hsa-miR-6830-3p hsa-miR-6499-3p hsa-miR-149-5p hsa-miR-761 hsa-miR-1253
hsa-miR-542-3p hsa-miR-5582-3p hsa-miR-7160-3p hsa-miR-132-5p hsa-miR-4691-5p hsa-miR-361-5p hsa-miR-3929 hsa-miR-671-5p hsa-miR-4706 hsa-miR-766-3p hsa-miR-4722-5p hsa-miR-106a-5p hsa-miR-3620-3p hsa-miR-6890-3p hsa-miR-129-1-3p hsa-miR-6798-3p hsa-miR-6509-3p hsa-miR-4260 hsa-miR-5089-5p hsa-miR-4701-5p hsa-miR-650 hsa-miR-30e-5p hsa-miR-4713-5p hsa-miR-548e-5p hsa-miR-6834-5p
hsa-miR-181a-5p hsa-miR-1908-5p hsa-miR-29b-2-5p hsa-miR-2467-3p hsa-miR-3924 hsa-miR-125b-5p hsa-miR-5196-5p hsa-miR-6735-3p hsa-miR-6877-5p hsa-miR-184 hsa-miR-10a-5p hsa-miR-1295a hsa-miR-1908-3p hsa-miR-493-5p hsa-let-7b-5p hsa-miR-3182 hsa-miR-548m hsa-miR-3136-3p hsa-miR-367-3p hsa-miR-6881-3p hsa-miR-6515-5p hsa-miR-6851-5p hsa-miR-4705 hsa-miR-4677-3p hsa-miR-335-3p
hsa-miR-3151-3p hsa-miR-6778-3p hsa-miR-3159 hsa-miR-4295 hsa-miR-6513-5p hsa-miR-4515 hsa-miR-6770-5p hsa-miR-5706 hsa-miR-324-5p hsa-miR-28-5p hsa-miR-21-5p hsa-miR-940 hsa-miR-570-5p hsa-miR-27a-3p hsa-miR-6875-3p hsa-miR-194-5p hsa-miR-187-3p hsa-miR-7157-3p hsa-miR-4472 hsa-miR-193a-3p hsa-miR-8082 hsa-miR-520h hsa-miR-588 hsa-miR-3689d hsa-miR-6836-3p
hsa-miR-329-3p hsa-miR-3187-3p hsa-miR-30d-5p hsa-miR-4682 hsa-miR-449b-3p hsa-miR-6783-5p hsa-miR-3666 hsa-miR-4749-5p hsa-miR-4768-5p hsa-miR-4524b-3p hsa-miR-4266 hsa-miR-1297 hsa-miR-6873-5p hsa-miR-4726-3p hsa-miR-6724-5p hsa-miR-6744-3p hsa-miR-450a-2-3p hsa-miR-551b-5p hsa-miR-6891-5p hsa-miR-30c-2-3p hsa-miR-7107-5p hsa-miR-23b-5p hsa-miR-3934-3p hsa-miR-8485 hsa-miR-483-3p
hsa-miR-6165 hsa-miR-6787-3p hsa-miR-6893-5p hsa-miR-3154 hsa-miR-548c-3p hsa-miR-6812-3p hsa-miR-1299 hsa-miR-6739-5p hsa-miR-5590-3p hsa-miR-608 hsa-miR-8085 hsa-miR-1267 hsa-miR-181a-2-3p hsa-miR-125a-3p hsa-miR-2276-5p hsa-miR-382-3p hsa-miR-6873-3p hsa-miR-216b-5p hsa-miR-548t-3p hsa-miR-6884-5p hsa-miR-1260a hsa-miR-5008-5p hsa-miR-1227-3p hsa-miR-4757-5p hsa-miR-196a-3p
hsa-miR-4781-5p hsa-miR-149-3p hsa-miR-33a-5p hsa-miR-658 hsa-miR-300 hsa-miR-4323 hsa-miR-4709-5p hsa-miR-411-3p hsa-miR-518a-5p hsa-miR-7109-5p hsa-miR-7151-3p hsa-miR-8052 hsa-miR-1539 hsa-miR-153-5p hsa-miR-29c-3p hsa-miR-4271 hsa-miR-375-3p hsa-miR-5186 hsa-miR-541-5p hsa-miR-449c-5p hsa-miR-6835-3p hsa-miR-6085 hsa-miR-4294 hsa-miR-5189-5p hsa-miR-363-3p
hsa-miR-424-3p hsa-miR-6511a-3p hsa-miR-4633-5p hsa-miR-3139 hsa-miR-4708-5p hsa-miR-526b-3p hsa-miR-3194-3p hsa-miR-4510 hsa-miR-26b-5p hsa-miR-4516 hsa-miR-6751-5p hsa-miR-6752-5p hsa-miR-1324 hsa-miR-30b-5p hsa-miR-1251-3p hsa-miR-6501-5p hsa-miR-365a-3p hsa-miR-548ai hsa-miR-6764-5p hsa-miR-548ah-5p hsa-miR-548a-3p hsa-miR-17-3p hsa-miR-101-3p hsa-miR-130a-3p hsa-miR-377-5p
hsa-miR-665 hsa-miR-488-5p hsa-miR-141-5p hsa-miR-590-3p hsa-miR-7-2-3p hsa-miR-4652-3p hsa-miR-4502 hsa-miR-194-3p hsa-miR-423-3p hsa-miR-4488 hsa-miR-6892-3p hsa-miR-15b-5p hsa-miR-362-3p hsa-miR-6808-5p hsa-miR-548az-3p hsa-miR-4537 hsa-miR-92b-3p hsa-miR-335-5p hsa-miR-3173-3p hsa-miR-765 hsa-miR-3611 hsa-miR-377-3p hsa-miR-122-5p hsa-miR-4282 hsa-miR-1304-5p
hsa-miR-4694-3p hsa-miR-4475 hsa-miR-19a-3p hsa-miR-6853-5p hsa-miR-6849-3p hsa-miR-3689b-3p hsa-miR-6807-5p hsa-miR-5698 hsa-miR-1915-3p hsa-miR-5000-3p hsa-miR-574-5p hsa-miR-508-5p hsa-miR-527 hsa-miR-9-5p hsa-miR-4764-3p hsa-miR-548ap-3p hsa-miR-6777-5p hsa-miR-5006-3p hsa-miR-421 hsa-miR-4482-5p hsa-miR-532-5p hsa-let-7a-3p hsa-miR-4447 hsa-miR-6871-3p hsa-miR-5187-5p
hsa-miR-4764-5p hsa-miR-6870-3p hsa-miR-129-5p hsa-miR-3161 hsa-miR-6745 hsa-miR-5692c hsa-miR-4690-3p hsa-miR-3646 hsa-miR-200a-5p hsa-miR-137-3p hsa-miR-6736-3p hsa-miR-3065-3p hsa-miR-4270 hsa-miR-4796-3p hsa-miR-541-3p hsa-miR-148b-3p hsa-miR-6885-5p hsa-miR-374b-5p hsa-miR-323b-3p hsa-miR-4285 hsa-miR-25-3p hsa-miR-1264 hsa-miR-4747-5p hsa-miR-30c-1-3p hsa-miR-193a-5p
hsa-miR-134-5p hsa-miR-548aw hsa-miR-548bb-3p hsa-miR-6860 hsa-miR-4284 hsa-miR-626 hsa-miR-652-3p hsa-miR-4760-3p hsa-miR-3126-5p hsa-miR-2467-5p hsa-miR-1199-3p hsa-miR-1304-3p hsa-miR-656-3p hsa-miR-6856-3p hsa-miR-6788-5p hsa-miR-302a-3p hsa-miR-6894-3p hsa-miR-3118 hsa-miR-4697-5p hsa-miR-338-3p hsa-miR-630 hsa-miR-450b-5p hsa-miR-6842-5p hsa-miR-629-3p hsa-miR-324-3p
hsa-miR-887-3p hsa-miR-185-3p hsa-miR-3180-5p hsa-miR-7153-3p hsa-miR-223-3p hsa-miR-331-3p hsa-miR-466 hsa-miR-4738-3p hsa-miR-4481 hsa-miR-1468-3p hsa-miR-4640-3p hsa-miR-4697-3p hsa-miR-4438 hsa-miR-30a-5p hsa-miR-106b-5p hsa-miR-301a-3p hsa-miR-3911 hsa-miR-486-3p hsa-miR-6727-3p hsa-miR-296-5p hsa-miR-647 hsa-miR-6816-5p hsa-miR-3196 hsa-miR-378j hsa-miR-4711-5p
hsa-miR-130b-3p hsa-miR-183-5p hsa-miR-4710 hsa-miR-4530 hsa-miR-4430 hsa-miR-500b-3p hsa-miR-4782-5p hsa-miR-631 hsa-miR-7-5p hsa-miR-4531 hsa-miR-302c-3p hsa-miR-6086 hsa-miR-6069 hsa-miR-744-5p hsa-miR-873-3p hsa-miR-330-5p hsa-miR-6888-5p hsa-miR-599 hsa-miR-4666a-3p hsa-miR-155-5p hsa-miR-200c-3p hsa-miR-642a-5p hsa-miR-143-5p hsa-miR-20b-5p hsa-miR-33b-5p
hsa-miR-3187-5p hsa-miR-6773-5p hsa-miR-6813-3p hsa-miR-922 hsa-miR-6769a-5p hsa-miR-381-3p hsa-miR-6792-3p hsa-miR-4670-3p hsa-miR-4436a hsa-miR-7158-3p hsa-miR-212-5p hsa-miR-3661 hsa-miR-30c-5p hsa-miR-3188 hsa-miR-200b-5p hsa-miR-454-3p hsa-miR-24-3p hsa-miR-148a-3p hsa-miR-1976 hsa-miR-6876-5p hsa-miR-6803-5p hsa-miR-379-3p hsa-miR-619-5p hsa-miR-6513-3p hsa-miR-7-1-3p
hsa-miR-7159-5p hsa-miR-3614-3p hsa-miR-627-3p hsa-miR-93-3p hsa-miR-3922-5p hsa-miR-6512-5p hsa-miR-4659b-3p hsa-miR-4700-3p hsa-miR-4469 hsa-miR-6516-3p hsa-miR-6734-5p hsa-miR-3136-5p hsa-miR-199a-5p hsa-miR-6838-5p hsa-miR-505-3p hsa-miR-4439 hsa-miR-6865-3p hsa-miR-146a-5p hsa-miR-6747-3p hsa-miR-6754-5p hsa-miR-7154-3p hsa-miR-1225-3p hsa-miR-548p hsa-miR-3609 hsa-miR-4311
hsa-miR-17-5p hsa-miR-4756-3p hsa-miR-24-1-5p hsa-miR-550b-2-5p hsa-miR-18b-5p hsa-miR-767-5p hsa-miR-4257 hsa-miR-4693-3p hsa-miR-4264 hsa-miR-6809-3p hsa-miR-4638-5p hsa-miR-212-3p hsa-miR-6821-3p hsa-miR-140-3p hsa-miR-6861-5p hsa-miR-3163 hsa-miR-340-5p hsa-miR-193b-3p hsa-miR-1233-3p hsa-miR-5702 hsa-miR-130b-5p hsa-miR-497-5p hsa-miR-7106-5p hsa-miR-4743-3p hsa-miR-186-3p
hsa-miR-215-5p hsa-miR-6819-3p hsa-miR-511-3p hsa-miR-339-5p hsa-miR-4639-5p hsa-miR-548as-3p hsa-miR-1910-3p hsa-miR-568 hsa-miR-16-5p hsa-let-7b-3p hsa-miR-6880-5p hsa-miR-1-3p hsa-miR-561-5p hsa-miR-548ba hsa-miR-4779 hsa-miR-6133 hsa-miR-3667-3p hsa-miR-6512-3p hsa-miR-6757-5p hsa-miR-6802-3p hsa-miR-195-5p hsa-miR-6823-5p hsa-miR-296-3p hsa-miR-6080 hsa-miR-3156-3p
hsa-miR-346 hsa-miR-3612 hsa-miR-5589-5p hsa-miR-132-3p hsa-miR-186-5p hsa-miR-1226-5p hsa-miR-4722-3p hsa-miR-580-3p hsa-let-7a-5p hsa-miR-3133 hsa-miR-6864-3p hsa-miR-4478
